GO term: positive regulation of cholesterol storage
Species: Macaca mulatta
Database: Gene Ontology annotations
Description: Any process that increases the rate or extent of cholesterol storage. Cholesterol storage is the accumulation and maintenance in cells or tissues of cholesterol, cholest-5-en-3 beta-ol, the principal sterol of vertebrates and the precursor of many steroids, including bile acids and steroid hormones.
Identifier: GO:0010886
Parent terms: is a positive regulation of lipid storage; is a regulation of cholesterol storage
Regulates: positively regulates cholesterol storage
Aspect: biological process
Evidence codes: IBA biological aspect of ancestor; IEA electronic annotation

Genes annotated directly (2):
- MSR1 (macrophage scavenger receptor 1): involved in, IBA; IEA
- SREBF2 (sterol regulatory element binding transcription factor 2): involved in, IBA

Genes annotated directly: involved in, IEA (5):
- SCARB1 (scavenger receptor class B member 1)
- EHD1 (EH domain containing 1)
- APOB (apolipoprotein B)
- LPL (lipoprotein lipase)
- CD36 (CD36 molecule)
